# sigma factor activity

Organism: Pseudomonas aeruginosa PAO1
Source: Gene Ontology annotations
Aspect: molecular function
Evidence codes: IBA biological aspect of ancestor; IDA direct assay; IEA electronic annotation; IMP mutant phenotype; ISS sequence or structural similarity

Sigma factors act as the promoter specificity subunit of eubacterial and plant plastid multisubunit RNA polymerases, whose core subunit composition is often described as alpha(2)-beta-beta-prime. Although sigma does not bind DNA on its own, when combined with the core to form the holoenzyme, the sigma factor binds specifically to promoter elements. The sigma subunit is released once elongation begins.

Genes annotated directly (18):
- PA2093 (RNA polymerase sigma factor): enables, IMP PMID:18086184; IBA
- femA (ferric-mycobactin receptor FemA): enables, IMP PMID:18086184
- PA0149 (ECF subfamily sigma-70 factor): enables, IMP PMID:18086184; IEA; IBA
- PA2050 (RNA polymerase sigma factor): enables, IMP PMID:18086184; IEA; IBA
- algU (RNA polymerase sigma factor AlgU): enables, IDA PMID:7644517; IEA; IBA
- rpoN (RNA polymerase factor sigma-54): enables, IEA
- vreI (ECF sigma factor VreI): enables, IMP PMID:19730690; IEA; IBA
- pvdS (extracytoplasmic-function sigma-70 factor): enables, IDA PMID:10692351; IDA PMID:10873648; IEA; IBA
- PA4896 (RNA polymerase sigma factor): enables, IMP PMID:18086184; IEA; IBA
- fpvI (RNA polymerase sigma factor): enables, IDA PMID:12492864; IMP PMID:12492864; IMP PMID:12562796; IEA; 1 more
- PA0472 (RNA polymerase sigma factor): enables, IMP PMID:16484199; IEA; IBA
- PA1351 (ECF subfamily sigma-70 factor): enables, IEA
- foxI (ECF sigma factor FoxI): enables, IMP PMID:16484199; IEA; IBA
- rpoH (RNA polymerase sigma factor RpoH): enables, IEA
- sigX (RNA polymerase sigma factor SigX): enables, IDA PMID:10438740; IBA
- PA1300 (ECF subfamily sigma-70 factor): enables, IEA; IBA; ISS PMID:18086184
- PA3410 (ECF subfamily sigma-70 factor): enables, IEA; IBA; ISS PMID:18086184
- PA3899 (RNA polymerase sigma factor): enables, IEA; IBA; ISS PMID:18086184

Genes annotated directly: enables, IEA; IBA (7):
- femI (ECF sigma factor FemI)
- fliA (flagellar biosynthesis sigma factor FliA)
- PA1363 (ECF subfamily sigma-70 factor)
- PA2896 (RNA polymerase sigma factor)
- PA3285 (ECF subfamily sigma-70 factor)
- rpoD (RNA polymerase sigma factor RpoD)
- rpoS (RNA polymerase sigma factor RpoS)

Identifier: GO:0016987
Synonyms: core DNA-dependent RNA polymerase binding promoter specificity activity; DNA-dependent RNA polymerase promoter selection factor; sigma transcription factor
Parent terms: is a DNA-binding transcription factor activity
